Organism: Mus musculus
Source: miEAA, miRBase Seed family mature

microRNAs (1):
- mmu-miR-7042-3p

microRNA set: GUCCCUU
